Gene list: acinar
Species: Homo sapiens
Database: Harmonizome dataset GeneRIF Biological Term Annotations
Set type: biological term
Association: gene-biological term associations from literature-supported statements describing functions of genes
Measurement: association by literature curation

Genes (75):
- AGER (advanced glycosylation end-product specific receptor)
- AKT1 (AKT serine/threonine kinase 1)
- ANO1 (anoctamin 1)
- APC (APC regulator of Wnt signaling pathway)
- AQP4 (aquaporin 4)
- AQP5 (aquaporin 5)
- BCL10 (BCL10 immune signaling adaptor)
- BCL2L11 (BCL2 like 11)
- BHLHA15 (basic helix-loop-helix family member a15)
- BRCA1 (BRCA1 DNA repair associated)
- BRCA2 (BRCA2 DNA repair associated)
- CAMK2D (calcium/calmodulin dependent protein kinase II delta)
- CCK (cholecystokinin)
- CCN6 (cellular communication network factor 6)
- CD38 (CD38 molecule)
- CDC42 (cell division cycle 42)
- CDH1 (cadherin 1)
- CDK2 (cyclin dependent kinase 2)
- CEACAM1 (CEA cell adhesion molecule 1)
- CEL (carboxyl ester lipase)
- CFTR (CF transmembrane conductance regulator)
- CLDN5 (claudin 5)
- CLDN7 (claudin 7)
- CRISP3 (cysteine rich secretory protein 3)
- CTNNBIP1 (catenin beta interacting protein 1)
- CXCR3 (C-X-C motif chemokine receptor 3)
- EEF1A2 (eukaryotic translation elongation factor 1 alpha 2)
- EGFR (epidermal growth factor receptor)
- ERG (ETS transcription factor ERG)
- ESR1 (estrogen receptor 1)
- ESR2 (estrogen receptor 2)
- ETV6 (ETS variant transcription factor 6)
- GAB2 (GRB2 associated binding protein 2)
- GPER1 (G protein-coupled estrogen receptor 1)
- H4C16 (H4 histone 16)
- IGF1R (insulin like growth factor 1 receptor)
- INHA (inhibin subunit alpha)
- INS (insulin)
- INSM1 (INSM transcriptional repressor 1)
- ITGB1 (integrin subunit beta 1)
- ITGB3 (integrin subunit beta 3)
- ITGB4 (integrin subunit beta 4)
- KAT2B (lysine acetyltransferase 2B)
- KLK5 (kallikrein related peptidase 5)
- KLK7 (kallikrein related peptidase 7)
- LACRT (lacritin)
- MIR375 (microRNA 375)
- MUC1 (mucin 1, cell surface associated)
- MUC4 (mucin 4, cell surface associated)
- MUC6 (mucin 6, oligomeric mucus/gel-forming (gene/pseudogene))
- NFKB1 (nuclear factor kappa B subunit 1)
- P2RX4 (purinergic receptor P2X 4)
- PI4KB (phosphatidylinositol 4-kinase beta)
- PIK3CG (phosphatidylinositol-4,5-bisphosphate 3-kinase catalytic subunit gamma)
- PLK1 (polo like kinase 1)
- PPP3CA (protein phosphatase 3 catalytic subunit alpha)
- PRKCD (protein kinase C delta)
- PRSS1 (serine protease 1)
- PTF1A (pancreas associated transcription factor 1a)
- RAC1 (Rac family small GTPase 1)
- REG1A (regenerating family member 1 alpha)
- RHOA (ras homolog family member A)
- SLC30A2 (solute carrier family 30 member 2)
- SRSF1 (serine and arginine rich splicing factor 1)
- STK11 (serine/threonine kinase 11)
- TGFB1 (transforming growth factor beta 1)
- TGFBR3 (transforming growth factor beta receptor 3)
- TNFRSF10A (TNF receptor superfamily member 10a)
- TNFRSF10B (TNF receptor superfamily member 10b)
- TNFRSF10C (TNF receptor superfamily member 10c)
- TNFRSF10D (TNF receptor superfamily member 10d)
- TNFSF10 (TNF superfamily member 10)
- TRIM62 (tripartite motif containing 62)
- TSC22D1 (TSC22 domain family member 1)
- UBR1 (ubiquitin protein ligase E3 component n-recognin 1)
